cyclin binding
Xenopus laevis, Gene Ontology annotations

Binding to cyclins, proteins whose levels in a cell varies markedly during the cell cycle, rising steadily until mitosis, then falling abruptly to zero. As cyclins reach a threshold level, they are thought to drive cells into G2 phase and thus to mitosis.

Identifier: GO:0030332
Parent terms: is a protein binding
Aspect: molecular function
Evidence codes: IEA electronic annotation; IPI physical interaction; ISS sequence or structural similarity

Genes annotated directly (5):
- nap1l1.L (nucleosome assembly protein 1 like 1 L homeolog): enables, IPI with ccnb1.2.S PMID:7622566; IPI with ccnb2.S PMID:7622566; IPI with UniProtKB:P24869 PMID:7622566; IEA
- nap1l1.S (nucleosome assembly protein 1 like 1 S homeolog): enables, IPI with ccnb1.2.S PMID:7622566; IPI with ccnb2.S PMID:7622566; IPI with UniProtKB:P24869 PMID:7622566; IEA
- nap1l4.S (nucleosome assembly protein 1like 4 S homeolog): enables, IEA
- spdyc.L (speedy/RINGO cell cycle regulator family member C L homeolog): enables, ISS
- spdyc.S (speedy/RINGO cell cycle regulator family member C S homeolog): enables, IPI with ccnb1.2.S PMID:10465793; IPI with ccnb2.S PMID:10465793
